Metaphyseal irregularity
Homo sapiens, Enrichr library DisGeNET

Set type: genes associated with a disease
Resource: https://www.disgenet.org

Genes (28):
- SLC35D1 (solute carrier family 35 member D1)
- DYM (dymeclin)
- SLC17A5 (solute carrier family 17 member 5)
- BGN (biglycan)
- PHEX (phosphate regulating endopeptidase X-linked)
- VDR (vitamin D receptor)
- ARSB (arylsulfatase B)
- NANS (N-acetylneuraminate synthase)
- PTH1R (parathyroid hormone 1 receptor)
- CASR (calcium sensing receptor)
- NKX3-2 (NK3 homeobox 2)
- PCYT1A (phosphate cytidylyltransferase 1A, choline)
- MMP9 (matrix metallopeptidase 9)
- ACP5 (acid phosphatase 5, tartrate resistant)
- PEX5 (peroxisomal biogenesis factor 5)
- FGFR3 (fibroblast growth factor receptor 3)
- LPIN2 (lipin 2)
- CYP27B1 (cytochrome P450 family 27 subfamily B member 1)
- MATN3 (matrilin 3)
- FN1 (fibronectin 1)
- RMRP (RNA component of mitochondrial RNA processing endoribonuclease)
- KIF22 (kinesin family member 22)
- CLCN5 (Cl-/H+ antiporter 5)
- DDRGK1 (DDRGK domain containing 1)
- COL2A1 (collagen type II alpha 1 chain)
- GPX4 (glutathione peroxidase 4)
- CYP2R1 (cytochrome P450 family 2 subfamily R member 1)
- SLC34A3 (solute carrier family 34 member 3)
